Attention-Deficit/Hyperactivity Disorder, Predominantly Inattentive Type
Homo sapiens, DisGeNET, all sources

UMLS: C0339002
Class: Mental or Behavioral Dysfunction

Score below 0.1, mostly text-mined (12):
- SLC6A3 (solute carrier family 6 member 3)
- NR0B1 (nuclear receptor subfamily 0 group B member 1)
- DRD4 (dopamine receptor D4)
- GJB2 (gap junction protein beta 2)
- PTPRG (protein tyrosine phosphatase receptor type G)
- SLC6A8 (solute carrier family 6 member 8)
- TGM5 (transglutaminase 5)
- CARTPT (CART prepropeptide)
- OTP (orthopedia homeobox)
- KIDINS220 (kinase D interacting substrate 220)
- SLC39A13 (solute carrier family 39 member 13)
- BTBD9 (BTB domain containing 9)
